# Cerebral Abscess

Organism: Homo sapiens
Source: Harmonizome dataset DisGeNET Gene-Disease Associations
Set type: disease
Association: gene-disease associations curated from genetic association studies
Measurement: genetic association by data aggregation from genome-wide association and other genetic association studies

Genes (11):
IL1B, TNF, AZIN2, ICAM1, ENG, TLR4, MYD88, CCL2, BCAS3, GADL1, AQP4

Link: https://www.disgenet.org/browser/0/1/0/C1510428
